Organism: Homo sapiens
Source: GTRD 20.06 (part 2 of 3)
Method: at least one ChIP-seq meta-cluster of the factor in the promoter, -1000 to +100 bp from the transcription start site

Bound genes, continued:
ENSG00000253330, ENSG00000253390, ENSG00000253428, ENSG00000253445, ENSG00000253477, ENSG00000253549, ENSG00000253552, ENSG00000253603, ENSG00000253633, ENSG00000253666, ENSG00000253669, ENSG00000253695, ENSG00000253852, ENSG00000253917, ENSG00000254233, ENSG00000254601, ENSG00000254678, ENSG00000254687, ENSG00000254699, ENSG00000254732, ENSG00000254779, ENSG00000254854, ENSG00000254929, ENSG00000254979, ENSG00000255045,
ENSG00000255073, ENSG00000255121, ENSG00000255145, ENSG00000255198, ENSG00000255254, ENSG00000255292, ENSG00000255400, ENSG00000255439, ENSG00000255513, ENSG00000255552, ENSG00000255568, ENSG00000255585, ENSG00000255864, ENSG00000255921, ENSG00000255992, ENSG00000256028, ENSG00000256030, ENSG00000256098, ENSG00000256159, ENSG00000256164, ENSG00000256206, ENSG00000256407, ENSG00000256500, ENSG00000256514, ENSG00000256591,
ENSG00000256632, ENSG00000256825, ENSG00000256861, ENSG00000256925, ENSG00000256950, ENSG00000256966, ENSG00000256969, ENSG00000257135, ENSG00000257287, ENSG00000257359, ENSG00000257433, ENSG00000257489, ENSG00000257512, ENSG00000257767, ENSG00000257800, ENSG00000257808, ENSG00000257839, ENSG00000257878, ENSG00000257921, ENSG00000258017, ENSG00000258101, ENSG00000258186, ENSG00000258325, ENSG00000258404, ENSG00000258465,
ENSG00000258504, ENSG00000258620, ENSG00000258658, ENSG00000258665, ENSG00000258674, ENSG00000258677, ENSG00000258704, ENSG00000258881, ENSG00000258924, ENSG00000258957, ENSG00000259060, ENSG00000259164, ENSG00000259215, ENSG00000259235, ENSG00000259251, ENSG00000259301, ENSG00000259319, ENSG00000259342, ENSG00000259347, ENSG00000259349, ENSG00000259409, ENSG00000259467, ENSG00000259498, ENSG00000259522, ENSG00000259579,
ENSG00000259641, ENSG00000259687, ENSG00000259699, ENSG00000259709, ENSG00000259738, ENSG00000259827, ENSG00000259867, ENSG00000259910, ENSG00000259943, ENSG00000259984, ENSG00000260101, ENSG00000260156, ENSG00000260213, ENSG00000260219, ENSG00000260274, ENSG00000260281, ENSG00000260342, ENSG00000260352, ENSG00000260430, ENSG00000260475, ENSG00000260493, ENSG00000260498, ENSG00000260526, ENSG00000260565, ENSG00000260608,
ENSG00000260702, ENSG00000260729, ENSG00000260782, ENSG00000260914, ENSG00000260927, ENSG00000261002, ENSG00000261029, ENSG00000261054, ENSG00000261067, ENSG00000261094, ENSG00000261235, ENSG00000261348, ENSG00000261420, ENSG00000261439, ENSG00000261459, ENSG00000261514, ENSG00000261553, ENSG00000261574, ENSG00000261575, ENSG00000261691, ENSG00000261717, ENSG00000262099, ENSG00000262481, ENSG00000262583, ENSG00000262660,
ENSG00000262728, ENSG00000262772, ENSG00000262801, ENSG00000262879, ENSG00000263063, ENSG00000263219, ENSG00000263293, ENSG00000263682, ENSG00000263934, ENSG00000264300, ENSG00000264404, ENSG00000264488, ENSG00000264527, ENSG00000264538, ENSG00000264575, ENSG00000264630, ENSG00000264772, ENSG00000264914, ENSG00000265028, ENSG00000265257, ENSG00000265758, ENSG00000265799, ENSG00000266079, ENSG00000266117, ENSG00000266501,
ENSG00000266575, ENSG00000266913, ENSG00000266929, ENSG00000266973, ENSG00000266997, ENSG00000267001, ENSG00000267036, ENSG00000267084, ENSG00000267110, ENSG00000267140, ENSG00000267146, ENSG00000267166, ENSG00000267174, ENSG00000267228, ENSG00000267280, ENSG00000267375, ENSG00000267475, ENSG00000267518, ENSG00000267530, ENSG00000267604, ENSG00000267653, ENSG00000267699, ENSG00000267737, ENSG00000267750, ENSG00000267751,
ENSG00000267852, ENSG00000267986, ENSG00000268061, ENSG00000268186, ENSG00000268643, ENSG00000268744, ENSG00000268750, ENSG00000268858, ENSG00000268870, ENSG00000269038, ENSG00000269139, ENSG00000269303, ENSG00000269516, ENSG00000269921, ENSG00000270008, ENSG00000270299, ENSG00000270316, ENSG00000270344, ENSG00000270419, ENSG00000270435, ENSG00000270512, ENSG00000270694, ENSG00000270954, ENSG00000271040, ENSG00000271049,
ENSG00000271086, ENSG00000271099, ENSG00000271119, ENSG00000271284, ENSG00000271380, ENSG00000271399, ENSG00000271430, ENSG00000271443, ENSG00000271538, ENSG00000271784, ENSG00000271853, ENSG00000271855, ENSG00000271888, ENSG00000272259, ENSG00000272384, ENSG00000272410, ENSG00000272438, ENSG00000272502, ENSG00000272645, ENSG00000272663, ENSG00000272677, ENSG00000272721, ENSG00000272822, ENSG00000272869, ENSG00000272916,
ENSG00000272931, ENSG00000272969, ENSG00000273015, ENSG00000273047, ENSG00000273049, ENSG00000273066, ENSG00000273106, ENSG00000273154, ENSG00000273155, ENSG00000273171, ENSG00000273217, ENSG00000273259, ENSG00000273272, ENSG00000273432, ENSG00000273654, ENSG00000273674, ENSG00000273701, ENSG00000273724, ENSG00000273734, ENSG00000274086, ENSG00000274322, ENSG00000274430, ENSG00000274605, ENSG00000274760, ENSG00000274922,
ENSG00000275161, ENSG00000275395, ENSG00000275437, ENSG00000275634, ENSG00000275646, ENSG00000275674, ENSG00000275944, ENSG00000275981, ENSG00000276089, ENSG00000276116, ENSG00000276141, ENSG00000276386, ENSG00000276470, ENSG00000276490, ENSG00000276784, ENSG00000277072, ENSG00000277108, ENSG00000277112, ENSG00000277413, ENSG00000277524, ENSG00000277602, ENSG00000277611, ENSG00000278013, ENSG00000278077, ENSG00000278400,
ENSG00000278842, ENSG00000278951, ENSG00000278953, ENSG00000278965, ENSG00000279063, ENSG00000279109, ENSG00000279126, ENSG00000279140, ENSG00000279259, ENSG00000279283, ENSG00000279306, ENSG00000279320, ENSG00000279322, ENSG00000279362, ENSG00000279368, ENSG00000279407, ENSG00000279423, ENSG00000279446, ENSG00000279488, ENSG00000279491, ENSG00000279584, ENSG00000279591, ENSG00000279613, ENSG00000279650, ENSG00000279663,
ENSG00000279692, ENSG00000279742, ENSG00000279744, ENSG00000279840, ENSG00000279852, ENSG00000279859, ENSG00000279865, ENSG00000279883, ENSG00000279886, ENSG00000279901, ENSG00000279925, ENSG00000279930, ENSG00000279988, ENSG00000280020, ENSG00000280028, ENSG00000280053, ENSG00000280057, ENSG00000280139, ENSG00000280151, ENSG00000280186, ENSG00000280187, ENSG00000280303, ENSG00000280362, ENSG00000280440, ENSG00000280671,
ENSG00000280734, ENSG00000280987, ENSG00000281010, ENSG00000281126, ENSG00000281162, ENSG00000281311, ENSG00000281501, ENSG00000281873, ENSG00000282206, ENSG00000282527, ENSG00000282804, ENSG00000283196, ENSG00000283219, ENSG00000283245, ENSG00000283299, ENSG00000283352, ENSG00000283515, ENSG00000283635, ENTPD1-AS1, ENTPD4, ENTPD5, ENTPD6, ENTPD8, ENTR1, EOGT,
EOLA1, EOLA1-DT, EP400, EP400P1, EPAS1, EPB41L2, EPB41L4B, EPCAM, EPCIP-AS1, EPHA1, EPHA2, EPHB1, EPHB4, EPHX1, EPHX2, EPM2A, EPO, EPOR, EPRS1, EPS8, EPS8L2, EPS8L3, ERAP1, ERBB3, ERCC1,
ERCC2, ERCC5, ERF, ERI1, ERI2, ERLEC1, ERLIN1, ERLIN2, ERMARD, ERMP1, ERN1, ERO1B, ERP29, ERRFI1, ERV3-1, ESAM, ESAM-AS1, ESCO1, ESCO2, ESD, ESPL1, ESPN, ESRP2, ESRRA, ESS2,
ESYT1, ESYT3, ETAA1, ETF1, ETFA, ETHE1, ETNK1, ETNK1-DT, ETS2, ETV1, ETV2, ETV4, ETV6, EVA1A, EVA1A-AS, EVA1B, EVI5, EVI5L, EVL, EWSAT1, EXD2, EXD3, EXO5, EXOC2, EXOC3,
EXOC3L1, EXOC3L2, EXOC3L4, EXOC5, EXOC6, EXOC6B, EXOSC1, EXOSC10, EXOSC3, EXOSC4, EXOSC6, EXOSC8, EXOSC9, EXT1, EXTL1, EXTL3, EXTL3-AS1, EYA3, EYS, EZH1, EZR, F10, F11, F12, F13B,
F2, F2RL1, F5, F7, FA2H, FAABTP, FAAH, FAAP100, FAAP20, FABP1, FABP3, FABP5P3, FADS1, FAF1, FAH, FAHD1, FAHD2A, FAM107B, FAM110A, FAM114A2, FAM117A, FAM131A, FAM133B, FAM135B, FAM13A,
FAM13C, FAM149A, FAM162A, FAM169A, FAM171A2, FAM174A, FAM174A-DT, FAM184A, FAM185A, FAM186A, FAM187A, FAM20A, FAM20C, FAM21EP, FAM220A, FAM221B, FAM227A, FAM228B, FAM229B, FAM237A, FAM3B, FAM3C, FAM43A, FAM47E, FAM47E-STBD1,
FAM53B, FAM76A, FAM76B, FAM78A, FAM81A, FAM86B1, FAM86B2, FAM86B3P, FAM86EP, FAM8A1, FAN1, FANCA, FANCD2, FANCE, FANCI, FANCL, FARP1, FARSA, FASN, FASTK, FASTKD1, FASTKD4, FAT1, FAXDC2, FBF1,
FBH1, FBLL1, FBLN1, FBN3, FBXL12, FBXL17, FBXL19, FBXL19-AS1, FBXL20, FBXL5, FBXO2, FBXO22, FBXO25, FBXO28, FBXO31, FBXO32, FBXO34, FBXO34-AS1, FBXO38, FBXO4, FBXO42, FBXO44, FBXO46, FBXO5, FBXO6,
FBXW2, FBXW7, FBXW8, FCF1, FCGR2A, FCGRT, FCHO1, FCHO2, FCHSD2, FCMR, FCSK, FDFT1, FDX2, FDXACB1, FEM1C, FER1L4, FERMT1, FERMT2, FERMT3, FEZF1, FEZF1-AS1, FGA, FGD4, FGD5-AS1, FGF14,
FGF20, FGF7, FGF9, FGFR1, FGFR2, FGFR4, FGG, FGGY, FGL1, FHL1P1, FHL2, FIG4, FIGNL1, FILIP1L, FIRRM, FIS1, FIZ1, FKBP15, FKBP1A, FKBP1B, FKBP2, FKBP4, FKBP7, FKTN, FKTN-AS1,
FLAD1, FLII, FLNA, FLNB, FLRT3, FLT3LG, FLVCR2, FMNL2, FMNL3, FMR1, FMR1-AS1, FN3KRP, FNBP1, FNBP1L, FNDC3B, FNIP1, FNIP2, FO704657.1, FOSL1, FOSL2, FOXA1, FOXA2, FOXA3, FOXJ1, FOXJ3,
FOXK1, FOXM1, FOXN2, FOXN3, FOXN3-AS1, FOXO1, FOXO3, FOXP1, FOXP2, FOXP4-AS1, FOXQ1, FOXRED1, FPGS, FPR1, FRA10AC1, FRAT1, FRAT2, FREM1, FRG1, FRG1-DT, FRG1BP, FRG1CP, FRG1HP, FRK, FRMD1,
FRMD3, FRMD6, FRMD8, FRRS1, FRS2, FRS3, FSCN1, FSD1, FSD1L, FST, FTCD, FTCDNL1, FTH1, FTL, FTO, FTSJ1, FUCA1, FUNDC2, FUT5, FUT6, FUT8, FXR1, FXR2, FXYD6, FYN,
FYTTD1, FZD2, FZD3, FZD5, FZD9, FZR1, G2E3, G3BP1P1, G6PC1, G6PC3, G6PD, GABARAP, GABARAPL1, GABPA, GABRE, GADD45A, GADD45B, GADD45G, GADD45GIP1, GAL3ST1, GALE, GALK2, GALM, GALNT10, GALNT12,
GALNT18, GALNT2, GALNT4, GAMT, GANAB, GANC, GARNL3, GARS1, GART, GAS2, GAS2L3, GAS7, GATAD1, GATAD2A, GATAD2B, GATC, GBX2, GBX2-AS1, GCC2-AS1, GCFC2, GCHFR, GCLC, GCNT2, GCNT3, GDAP1,
GDF15, GDF5, GDF9, GDI2, GEM, GEMIN6, GEMIN7, GEMIN8, GEN1, GET1, GET4, GFM1, GFM2, GFPT1, GGA1, GGA2, GGACT, GGCTP1, GGCX, GGH, GGNBP2, GGT1, GGT5, GGT6, GGT7,
GHDC, GHET1, GHRL, GID4, GIGYF2, GIHCG, GINM1, GINS1, GINS3, GIPC1, GIPC2, GJB1, GJC2, GK5, GLB1, GLB1L, GLCCI1, GLDC, GLIS2, GLIS2-AS1, GLMP, GLOD4, GLOD5, GLRA1, GLRA2,
GLRX3, GLS2, GLT8D1, GLTPD2, GLUD1, GLUD1P2, GLUD1P3, GLUL, GLYATL1, GLYCTK, GLYR1, GM2A, GMEB2, GMFB, GMNC, GMPS, GNAI3, GNAL, GNAS, GNB1L, GNB2, GNB5, GNG4, GNL3, GNPDA1,
GNPDA2, GNPNAT1, GNPTAB, GNPTG, GNS, GOLGA1, GOLGA2, GOLGA3, GOLGA5, GOLGA7, GOLGA8A, GOLIM4, GOLT1A, GOLT1B, GON4L, GON7, GORASP2, GOT2, GPALPP1, GPAT3, GPAT4, GPATCH11, GPATCH3, GPBP1, GPC6,
GPCPD1, GPD1L, GPHRA, GPHRB, GPI, GPN3, GPR108, GPR137, GPR137C, GPR143, GPR146, GPR158, GPR160, GPR35, GPR39, GPR6, GPRC5B, GPRC5C, GPRC5D-AS1, GPS2, GPSM3, GPT, GPT2, GPX1, GPX2,
GPX3, GRAMD1A, GRAMD4, GRB10, GRB7, GREB1, GRHPR, GRIA2, GRID1-AS2, GRIFIN, GRIK4, GRIN1, GRM1, GRM2, GRN, GSE1, GSN, GSR, GSTCD, GSTO1, GSX1, GTF2A1, GTF2A1-AS1, GTF2B, GTF2H1,
GTF2H2C, GTF2H3, GTF2I, GTF2IP12, GTF2IP4, GTF2IRD2B, GTF3C1, GTF3C2, GTF3C2-AS2, GTF3C3, GTF3C6, GTPBP3, GUCD1, GUCY1A2, GUSB, GUSBP1, GUSBP11, GUSBP2, GVQW3, GXYLT1, GYG1, GZF1, H1-0, H1-10, H1-2,
H1-4, H1-9P, H2AC14, H2AC15, H2AC17, H2AX, H2BC12, H2BC14, H2BC15, H2BC17, H2BC5, H2BC8, H3-3B, H3C12, H3C13, H3P41, H4C11, H4C12, H4C16, H4C2, H4C3, H4C5, H4C8, H6PD, HAAO,
HACD1, HACE1, HACL2, HADHA, HADHB, HAGH, HAL, HAMP, HAO2, HAPLN1, HARBI1, HARS1, HARS2, HAS3, HAUS5, HAUS5-DT, HAUS6, HAUS8, HAVCR1, HAX1, HBP1, HBS1L, HBZP1, HCAR3, HCG11,
HCG15, HCG20, HCG25, HCG27, HCG9, HDAC2, HDAC4, HDAC5, HDAC7, HEATR5B, HEBP2, HECTD1, HECTD3, HECW2-AS1, HEG1, HELB, HELQ, HELZ, HEMK2, HERC2P2, HERC3, HERC4, HERPUD1, HERPUD2, HERPUD2-AS1,
HES1, HEXA, HEXA-AS1, HEXIM2-AS2, HGD, HHAT, HHATL, HIBADH, HIBCH, HIC1, HIC2, HID1, HIF1A, HIF1AN, HIGD2B, HINFP, HINT1, HINT2, HIP1R, HIPK1, HIPK3, HIRA, HISLA, HIVEP1, HK2,
HK2-DT, HLCS-AS1, HLF, HLTF, HM13-IT1, HMBOX1, HMCES, HMGA1, HMGA2-AS1, HMGB1, HMGN3, HMGN4, HMGXB3, HMOX1, HMOX2, HNF1A, HNF1A-AS1, HNF4A, HNF4A-AS1, HNF4G, HNMT, HNRNPA1, HNRNPD, HNRNPDL, HNRNPF,
HNRNPH3, HNRNPK, HNRNPL, HNRNPLL, HNRNPU, HNRNPUL1, HOMER2, HOOK1, HOOK2, HOXA13, HOXA9, HOXC10, HOXD1, HOXD10, HP, HPCAL1, HPD, HPF1, HPN, HPR, HPS1, HPS3, HPS4, HPS5, HPX,
HRAS, HRCT1, HRG, HRGP1, HRH3, HROB, HS1BP3, HS1BP3-IT1, HS3ST2, HSD17B1-AS1, HSD17B11, HSD17B12, HSD17B14, HSD17B2, HSD17B3-AS1, HSD17B4, HSD17B7, HSD3B7, HSD52, HSDL1, HSF1, HSF2, HSF2BP, HSF4, HSH2D,
HSP90AA1, HSP90AB1, HSP90B1, HSPA1B, HSPA8, HSPB1, HSPB9, HSPBAP1, HSPBP1, HSPD1, HSPE1, HSPE1-MOB4, HSPG2, HSPH1, HTD2, HTR1A, HTR5A, HTRA2, HTT, HTT-AS, HUS1, HVCN1, HYAL3, HYAL4, HYCC2,
HYOU1, HYPK, IARS1, IBA57, IBA57-DT, ICAM1, ICAM4, ICE1, ID1, ID2, ID2-AS1, IDH1, IDS, IER2, IER3, IER3IP1, IER5, IER5L, IFI27L1, IFITM2, IFRD1, IFT122, IFT140, IFT20, IFT25,
IFT38, IFT46, IFT54, IFT56, IGDCC3, IGDCC4, IGF1R, IGF2BP2, IGF2BP3, IGF2R, IGFBP1, IGFBP3, IGFL4, IGHMBP2, IGKV6D-41, IGLV1-36, IGLV1-47, IGLV6-57, IGSF23, IGSF8, IGSF9, IKBKG, IKZF3, IKZF4, IKZF5,
IL11RA, IL13RA1, IL17B, IL17RB, IL17RC, IL18R1, IL1B, IL1R1, IL1RAP, IL1RN, IL32, IL40, IL4I1, IL4R, IL5, IL6R, IL6ST, IL6ST-DT, IL7, ILF3, ILF3-DT, ILK, ILRUN, ILRUN-AS1, IMP3,
IMPA1, IMPDH1, IMPDH2, INAVA, INCA1, ING1, ING4, ING5, INHBE, INKA1, INKA2, INO80B, INO80B-WBP1, INO80C, INO80D, INPP5A, INPP5K, INSIG2, INSM1, INSR, INTS1, INTS12, INTS14, INTS15, INTS5,
INTS6, INTS6-AS1, INTS7, INTS9, IPO11, IPO13, IPO4, IPO8, IPO9, IPO9-AS1, IPPK, IQCH, IQGAP2, IQSEC1, IRAG1-AS1, IRF1, IRF2, IRF2-DT, IRF2BP1, IRF2BP2, IRF2BPL, IRF9, IRGQ, IRS1, ISCA2,
ISG15, ISG20, ISL2, ISLR2, ISM1, IST1, ITFG2-AS1, ITGA2, ITGA6, ITGA9-AS1, ITGAL, ITGAV, ITGB1, ITGB1-DT, ITGB4, ITIH1, ITIH2, ITIH3, ITLN2, ITM2A, ITPR1, ITPR1-DT, ITPR2, ITPRID2, ITSN1,
IVD, IYD, JADE1, JADE3, JAG1, JAGN1, JAK3, JAML, JARID2, JDP2, JMJD1C, JMJD4, JMY, JOSD1, JOSD2, JPT1, JPX, JRK, JSRP1, JUN, JUNB, JUND, KALRN, KANK1, KANSL1,
KANSL2, KANSL3, KARS1, KAT14, KAT2A, KAT7, KAT8, KATNA1, KATNAL2, KAZALD1, KAZALD1-DT, KBTBD11-OT1, KBTBD2, KBTBD6, KBTBD6-DT, KBTBD7, KCNAB2, KCNB1, KCNC1, KCNF1, KCNH6, KCNIP2, KCNIP2-AS1, KCNJ4, KCNK12,
KCNN2, KCNQ2, KCTD14, KCTD18, KCTD21-AS1, KCTD3, KCTD5, KCTD6, KCTD9, KDM1A, KDM2A, KDM3B, KDM4B, KDM5B, KDM5D, KDM8, KDSR, KGD4, KHDRBS1, KHDRBS3, KHK, KHNYN, KIAA0232, KIAA0319L, KIAA1143,
KIAA1217, KIAA1586, KIAA1614, KIAA2013, KICS2, KIDINS220, KIF11, KIF12, KIF13A, KIF14, KIF15, KIF16B, KIF18A, KIF1C, KIF20B, KIF21A, KIF23, KIF23-AS1, KIF26B, KIF2C, KIF5B, KIF9, KIFBP, KIFC1, KIFC3,
KLB, KLC1, KLF10, KLF11, KLF15, KLF16, KLF5, KLHDC10, KLHDC4, KLHDC8B, KLHL11, KLHL12, KLHL18, KLHL2, KLHL21, KLHL22, KLHL24, KLHL27, KLHL28, KLHL38, KLHL41, KLHL5, KLHL7, KLK13, KLK6,
KLKB1, KLLN, KLRG1, KMO, KMT2B, KMT2C, KMT5A, KMT5C, KNG1, KNL1, KPNA3, KPNA5, KPNA6, KPNA7, KPTN, KRCC1, KREMEN1, KRI1, KRR1, KRT18, KRT7, KRT7-AS, KRT8, KRTAP3-1, KRTAP5-7,
KRTAP5-AS1, KRTCAP2, KRTDAP, KTI12, KYAT1, KYNU, L3MBTL1, L3MBTL4, LACTB, LACTB2, LACTB2-AS1, LAMA1, LAMA2, LAMB3, LAMB4, LAMP1, LAMTOR1, LAMTOR2, LAMTOR3, LAMTOR4, LAP3, LAPTM4A, LAPTM4B, LARGE2, LARP1,
LARP1B, LARP4B, LARS2, LASP1, LATS1, LATS2, LBHD1, LBX2-AS1, LCDR, LCK, LCMT1, LCMT1-AS1, LCMT2, LCN10, LCN12, LCN15, LCP2, LDAF1, LDAH, LDHA, LDHD, LDLR, LDLRAD1, LDLRAD4, LEAP2,
LEMD2, LEMD3, LENG9, LFNG, LGALS1, LGALS3BP, LGALS8, LGALS8-AS1, LGALSL, LGR4, LGR5, LHFPL4, LHFPL5, LIAS, LIG1, LIG3, LIG4, LIM2, LIMA1, LIME1, LIMK2, LIMS1, LIN28B, LIN28B-AS1, LIN37,
LIN52, LIN54, LINC-PINT, LINC00112, LINC00216, LINC00222, LINC00240, LINC00242, LINC00261, LINC00365, LINC00395, LINC00469, LINC00479, LINC00485, LINC00562, LINC00607, LINC00616, LINC00620, LINC00652, LINC00667, LINC00668, LINC00680, LINC00853, LINC00862, LINC00863,
LINC00869, LINC00870, LINC00886, LINC00921, LINC00929, LINC00933, LINC00957, LINC01038, LINC01091, LINC01101, LINC01124, LINC01128, LINC01145, LINC01270, LINC01291, LINC01293, LINC01399, LINC01409, LINC01426, LINC01465, LINC01484, LINC01485, LINC01531, LINC01547, LINC01549,
LINC01565, LINC01586, LINC01600, LINC01605, LINC01619, LINC01623, LINC01708, LINC01730, LINC01767, LINC01770, LINC01775, LINC01820, LINC01823, LINC01831, LINC01843, LINC01844, LINC01909, LINC01960, LINC01968, LINC01990, LINC02009, LINC02015, LINC02028, LINC02029, LINC02068,
LINC02093, LINC02131, LINC02139, LINC02154, LINC02159, LINC02166, LINC02175, LINC02243, LINC02251, LINC02259, LINC02275, LINC02280, LINC02288, LINC02324, LINC02331, LINC02351, LINC02352, LINC02363, LINC02366, LINC02387, LINC02410, LINC02418, LINC02453, LINC02458, LINC02481,
LINC02499, LINC02532, LINC02535, LINC02537, LINC02541, LINC02542, LINC02609, LINC02611, LINC02614, LINC02739, LINC02777, LINC02880, LINC02961, LINC02980, LINC02983, LINC03064, LINC03065, LINC03100, LINC03126, LINC03143, LINGO1-AS1, LIPT1, LITATS1, LLGL1, LLGL2,
LMAN1L, LMAN2, LMBR1, LMBRD2, LMCD1, LMF2, LMLN, LMNA, LMNTD2, LMO4, LMO7, LMTK2, LNC-LBCS, LNCATV, LNX1, LNX2, LOC100128079, LOC100128362, LOC100128770, LOC100130587, LOC100130612, LOC100131496, LOC100288637, LOC100419318, LOC100419572,
LOC100422188, LOC100505942, LOC100505985, LOC100506235, LOC100506405, LOC100507250, LOC100652967, LOC100996660, LOC101926907, LOC101927344, LOC101927588, LOC101927702, LOC101927839, LOC101928450, LOC101928565, LOC101929408, LOC101929566, LOC101929609, LOC101929657, LOC101929698, LOC102723834, LOC102724023, LOC102724159, LOC102724877, LOC105274304,
LOC105369167, LOC105369187, LOC105370047, LOC105370777, LOC105371773, LOC105372430, LOC105372705, LOC105372710, LOC105372988, LOC105372990, LOC105373974, LOC105374308, LOC105377134, LOC105377261, LOC105377329, LOC107984851, LOC107984948, LOC107986277, LOC112267969, LOC112268136, LOC124900217, LOC124900275, LOC124900291, LOC124900322, LOC124900339,
LOC124900380, LOC124900399, LOC124900400, LOC124900409, LOC124900476, LOC124900562, LOC124901355, LOC124901405, LOC124901582, LOC124902280, LOC124902815, LOC124903031, LOC124903387, LOC124903567, LOC124904048, LOC124904072, LOC124904242, LOC124904613, LOC124904634, LOC124904686, LOC124904695, LOC124904769, LOC124904795, LOC124905119, LOC124905134,
LOC124906194, LOC124906195, LOC124909425, LOC127814295, LOC158434, LOC284788, LOC388282, LOC642474, LOC729732, LOC730668, LOH12CR2, LONP1, LONRF1, LONRF3, LOX, LPAR6, LPCAT3, LPCAT4, LPGAT1, LPGAT1-AS1, LPIN1, LPIN2, LPP, LPXN, LRAT,
LRBA, LRCH3, LRFN3, LRIG1, LRIG3, LRIG3-DT, LRMDA, LRP1-AS, LRP12, LRP6, LRRC23, LRRC27, LRRC28, LRRC37A3, LRRC37B, LRRC40, LRRC42, LRRC43, LRRC45, LRRC47, LRRC59, LRRC71, LRRC75B, LRRC8A, LRRC8D,
LRRC8E, LRSAM1, LRWD1, LSAMP, LSM11, LSM14B, LSM2, LSM4, LSM5, LSM7, LSP1P4, LTAP1, LTBP1, LTBR, LTO1, LTV1, LUC7L, LUC7L2, LUC7L3, LUCAT1, LUZP1, LY6G6D, LY6S-AS1, LYAR, LYRM7,
LYSMD4, LYZ, M6PR, MAB21L3, MACF1, MACROD1, MAD1L1, MAD2L2, MADCAM1, MAEA, MAF, MAF1, MAFB, MAFK, MAG, MAGEF1, MAGI1, MAGI1-IT1, MAGI2-AS3, MAGOH, MAGOH-DT, MAGOHB, MAHAC, MALAT1, MALSU1,
MAMDC2, MAML1, MAML2, MAML3, MAN1A1, MAN1B1, MAN1B1-DT, MAN2A1, MAN2C1, MANBAL, MANSC1, MAOA, MAOB, MAP1LC3B, MAP2K1, MAP2K2, MAP2K3, MAP2K4, MAP2K5, MAP2K6, MAP2K7, MAP3K11, MAP3K13, MAP3K6, MAP3K8,
MAP3K9, MAP4K1, MAP4K1-AS1, MAP4K3, MAP4K3-DT, MAP4K4, MAP4K5, MAP7D1, MAPDA, MAPK1, MAPK11, MAPK13, MAPK14, MAPK1IP1L, MAPK6, MAPK6-DT, MAPK8, MAPK8IP1, MAPK8IP2, MAPKAP1, MAPKAPK3, MAPKAPK5, MAPKAPK5-AS1, MAPKBP1, MAPRE2,
MAPT, MARCHF2, MARCHF4, MARCHF5, MARCHF6, MARCHF6-DT, MARCHF7, MARCHF8, MARCKSL1, MARF1, MARK4, MARS1, MARS2, MARVELD2, MASP1, MASP2, MAST3, MAST4, MASTL, MAT1A, MATK, MATR3, MAZ, MBD1, MBD2,
MBD3, MBD5, MBD6, MBIP, MBL2, MBLAC1, MBLAC2, MBNL1, MBNL2, MBNL3, MBTPS2, MC1R, MCAT, MCC, MCCC1, MCF2L, MCFD2, MCM10, MCM2, MCM3AP, MCM4, MCM8, MCM8-AS1, MCMBP, MCOLN1,
MCRIP2, MCTP1, MCTS1, MCU, MDC1, MDH1, MDH2, MDK, MDM2, MDN1, MECR, MED13, MED14, MED15, MED15P9, MED23, MED24, MED26, MED4, MED8, MEF2A, MEF2C-AS1, MEF2D, MEGF8, MEI1,
MEIS1, MEIS2, MELK, MEMO1, MEMO1P4, MERTK, MEST, MET, METAP1, METAP1D, METAP2, Metazoa_SRP, METTL1, METTL13, METTL15, METTL16, METTL18, METTL21A, METTL22, METTL26, METTL2A, METTL2B, METTL5, METTL9, MEX3A,
MEX3D, MFAP3, MFF, MFF-DT, MFGE8, MFN2, MFSD1, MGAT1, MGAT5B, MGC12916, MGME1, MGRN1, MGST2, MHENCR, MIA3, MIB1, MICAL2, MICB, MICU1, MICU3, MID1IP1, MIDEAS, MIDN, MIEF1, MIEF2,
MIEN1, MIMS1, MINCR, MINDY1, MINDY2, MINDY2-DT, MIPEPP3, MIR100HG, MIR101-2, MIR1245B, MIR1302-3, MIR153-1, MIR1538, MIR17HG, MIR1915, MIR1915HG, MIR193BHG, MIR194-2HG, MIR22HG, MIR300, MIR3131, MIR3142HG, MIR3143, MIR3161, MIR3178,
MIR3180-4, MIR3185, MIR3188, MIR3189, MIR3195, MIR320A, MIR3613, MIR3622B, MIR3659, MIR375, MIR378D2HG, MIR3912, MIR3913-1, MIR3926-2, MIR3928, MIR3976HG, MIR4317, MIR4437, MIR4453HG, MIR4458HG, MIR4470, MIR4479, MIR4515, MIR4519, MIR4522,
MIR4525, MIR4530, MIR4715, MIR4716, MIR4727, MIR4729, MIR4780, MIR4797, MIR5008, MIR5091, MIR5093, MIR514B, MIR5188, MIR5197, MIR548H2, MIR549A, MIR5588, MIR5694, MIR5696, MIR5707, MIR5708, MIR584, MIR6081, MIR618, MIR626,
MIR640, MIR6771, MIR6781, MIR6821, MIR6823, MIR7-3, MIR7-3HG, MIR759, MIR762HG, MIR7973-1, MIR9-3HG, MIRLET7I, MIRLET7IHG, MIS18BP1, MISFA, MISO1, MITD1, MIX23, MKLN1, MKNK1, MKRN1, MKRN2, MKRN3, MLF2, MLH3,
MLLT1, MLLT3, MLLT6, MLPH, MLX, MLXIP, MLXIPL, MLYCD, MMACHC, MMP15, MMP20, MMP23B, MMS19, MMUT, MNAT1, MND1, MNT, MOB3B, MOB3C, MOGAT1, MOGAT3, MOGS, MORN1, MOSPD1, MOSPD3,
MPC1, MPDZ, MPHOSPH6, MPI, MPIG6B, MPLKIP, MPP1, MPPE1, MPRIP, MPST, MPV17, MRAS, MRFAP1, MRGBP, MRM1, MRM3, MRNIP, MRNIP-DT, MRO, MROH1, MRPL12, MRPL14, MRPL15, MRPL16, MRPL18,
MRPL21, MRPL24, MRPL28, MRPL3, MRPL30, MRPL34, MRPL35, MRPL37, MRPL38, MRPL39, MRPL4, MRPL40, MRPL41, MRPL42, MRPL44, MRPL45, MRPL46, MRPL47, MRPL50, MRPL55, MRPL57, MRPL58, MRPS10, MRPS15, MRPS16,
MRPS17, MRPS18C, MRPS2, MRPS23, MRPS26, MRPS30, MRPS30-DT, MRPS31, MRPS31P5, MRRF, MSANTD2-AS1, MSH5, MSH5-SAPCD1, MSI2, MSL1, MSL2, MST1L, MSX1, MT1X, MT2A, MTA1, MTA2, MTARC1, MTARC2, MTCH1,
MTCO3P12, MTCO3P47, MTDH, MTERF3, MTERF4, MTF2, MTFP1, MTHFD1, MTHFD1L, MTHFD2, MTHFD2L, MTHFR, MTIF2, MTMR12, MTMR2, MTMR4, MTMR9, MTMR9LP, MTNAP1, MTND6P10, MTRF1L, MTSS1, MTSS2, MTTP, MTUS1,
MTUS1-DT, MUC12-AS1, MUL1, MUS81, MUSTN1, MVB12A, MVB12B, MVK, MX1, MXD4, MXI1, MXRA7, MXRA8, MYADM, MYBPC1, MYCBP2-AS1, MYD88, MYDGF, MYEOV, MYH7, MYH7B, MYL12A, MYL6, MYL6B, MYL6B-AS1,
MYLIP, MYLK, MYO10, MYO15A, MYO18A, MYO19, MYO1B, MYO1B-AS1, MYO1E, MYO3B-AS1, MYO9A, MYO9B, MYOCD-AS1, MYOM1, MYOM2, MYOM3, MYORG, MYRFL, MZB1, MZT2A, MZT2B, N4BP1, N4BP2L1, NAA15, NAA16,
NAA20, NAA35, NAA80, NAB1, NABP2, NACA, NACA4P, NAGLU, NAGPA, NAMPT, NAMPT-AS1, NANOGP8, NANOS2, NANP, NANS, NAPA, NAPG, NAT10, NAT14, NAT8, NAT9, NATD1, NBAS, NBPF11, NBPF25P,
NBR2, NCAM1, NCAPD2P1, NCAPH2, NCBP2, NCBP2AS2, NCBP2L, NCBP3, NCEH1, NCKAP1, NCOA2, NCOA3, NCOA4, NCOA7, NCOR1, NCR3LG1, NCSTN, NDE1, NDEL1, NDRG1, NDRG2, NDST1, NDST2, NDUFA12, NDUFA13,
NDUFA6, NDUFA6-DT, NDUFA7, NDUFAF3, NDUFAF5, NDUFAF6, NDUFAF7, NDUFB3, NDUFB5, NDUFC1, NDUFC2, NDUFC2-KCTD14, NDUFS1, NDUFS2, NDUFS4, NDUFV2, NDUFV2-AS1, NDUFV3, NECAP1, NECAP2, NECTIN1, NECTIN2, NEDD1, NEDD4, NEDD4L,
NEDD9, NEIL2, NEK11, NEK2, NEK3, NEK4, NEK5, NEK6, NEK7, NEK9, NELFCD, NELFE, NEMF, NEPRO-AS1, NES, NET1, NETO2, NEU1, NEU4, NEURL2, NEURL4, NEUROD4, NF1, NFAT5, NFATC3,
NFATC4, NFE2, NFE2L1, NFE2L2, NFIA, NFIC, NFKBIA, NFKBIL1, NFKBIZ, NFS1, NFX1, NFYA, NGEF, NGLY1, NGRN, NHERF2, NHLRC1, NHP2, NHSL1, NIBAN1, NIBAN2, NID1, NIF3L1, NINJ1, NIPA2,
NIPAL1, NIPAL3, NIPBL, NIPSNAP2, NISCH, NIT2, NKAIN1, NKAIN4, NKAP, NKAPP1, NKD1, NKIRAS1, NKIRAS2, NKPD1, NKTR, NLE1, NLGN2, NLN, NLRC4, NLRC5, NLRP12, NMD3, NME1, NME1-NME2, NME2,
NME4, NME6, NMRAL1, NMT1, NMUR1, NNMT, NOC2L, NOC3L, NOC4L, NOD2, NODAL, NOL10, NOL11, NOL3, NOL4, NOL4L, NOL9, NOMO3, NONO, NOP10, NOP56, NOP58, NORAD, NOS3, NOSIP,
NOSTRIN, NOXA1, NPC2, NPDC1, NPHS1, NPIPB2, NPM1, NPPA-AS1, NPPB, NPSR1-AS1, NPTN, NPTXR, NQO2, NQO2-AS1, NR0B2, NR1D1, NR1D2, NR1H3, NR1H4, NR1I3, NR2C1, NR2C2, NR2F1, NR2F6, NR3C1,
NR4A1, NR6A1, NRAD1, NRARP, NRAS, NRAV, NRBF2, NRDC, NRDE2, NREP, NRIP1, NRIP3, NRN1L, NRP1, NRSN2, NRSN2-AS1, NRXN2, NSA2, NSD2, NSFL1C, NSG2, NSL1, NSMCE1, NSMCE2, NSMCE3,
NSMF, NSRP1, NSUN5, NSUN6, NT5C, NT5DC4, NT5M, NTNG1, NUB1, NUCB1, NUCKS1, NUCLEOLIN, NUDC, NUDT13, NUDT19, NUDT7, NUDT8, NUF2, NUFIP1, NUFIP2, NUMA1, NUP107, NUP133, NUP153, NUP160

Factor: SOX5 (SRY-box transcription factor 5)
